Organism: Mus musculus
Source: singleCellBase
Tissue: Stria vascularis

Markers, PMID 31920542 (4):
ZO-1, Nr2f2, Sox8, Cldn11

Cell type: Basal cells, Stria vascularis
Papers: Single Cell and Single Nucleus RNA-Seq Reveal Cellular Heterogeneity and Homeostatic Regulatory Networks in Adult Mouse Stria Vascularis
